hsa-miR-4790-3p
Homo sapiens, Harmonizome dataset TargetScan Predicted Nonconserved microRNA Targets

Link: http://www.targetscan.org/cgi-bin/targetscan/vert_70/targetscan.cgi?mirg=hsa-miR-4790-3p
Set type: microRNA
Association: target gene-microRNA associations predicted using nonconserved miRNA seed sequences
Measurement: association by computational motif search

Genes (364):
CTBS, SRI, FAM227B, MYOM1, HIKESHI, ZNF221, DEFB110, NDUFA12, UBL3, STARD3NL, CEACAM8, CHDH, PDS5A, SNRPB2, DCLK1, HS6ST2, NAGS, ADH1C, TEX55, PLEKHA5, PARPBP, SZT2, MAP9, TRAF2, PGBDF,
COMMD3, ADCY10, NDUFAF4, DDX19A, SMCHD1, DNAJB4, AMACR, ERAP1, HNRNPF, MYCBP2, GRP, ABCD2, SLC5A12, DPYD, SUCLA2, FMR1NB, DEGS1, ACOX1, RAB33B, C1orf74, NLRP14, FAM185A, PKP2, RPS6KA6, PPP2R3A,
FAM217B, NEK7, XKRX, ZKSCAN4, TMEM33, AP5M1, SPTLC2, TM9SF1, TMED4, CDC50A, UGT3A1, ZNF706, MAT2B, TMEM132E-DT, A1CF, PPIA, PDZK1, RBL2, PARP11, KLF12, NETO1, VAMP7, KLHL12, ZNF662, CCN4,
MMP27, PARVA, PRDM8, ABCA5, ARL5B, C15orf61, RYR2, AJUBA, HECTD2, PARP15, GLS, TAF5L, DCDC2, OTUD6B, BET1, ZNF30, ZNF677, LEPROTL1, TBCD, RAPH1, CEP57L1, WDR43, LHFPL3, KRTAP3-3, MXRA7,
TMEM138, SIM1, ZNF785, PLEKHA8, CEMIP, MPC1, EMX2, N4BP2L2, SMAD3, IGFBP1, PPP1R13B, CEP63, MAP7D2, FAM20B, PPFIBP1, SMIM15, ZNF346, IL33R, XRCC2, PSAT1, WT1, ADH1A, RERE, HYAL1, NCF4,
AGPAT4, SVIL, PGGT1B, ADGRG6, ADGRA1, KITLG, SCARA3, USP51, EPYC, ARSD, SOCS4, ABCF1, SERF1B, PTPRE, SEC14L4, MRPS21, ZDHHC3, SERPINB8, SERF1A, LRP2BP, STXBP1, YWHAH-AS1, RUNX2, GOSR2, LHX9,
PIGA, ADCY2, UBIAD1, FERRY3, ATRX, MACO1, MCCC2, ZNF197, ABI1, NAPEPLD, MARCKSL1, IRF5, RAB6B, TMEM212, ARSF, NRP2, PLA2G15, ADAMTS7, MAMLD1, TLL1, ARHGAP42, UPF3A, PTGDR, CPAMD8, TRH,
AIDA, DDHD1, LRRN4CL, PCSK9, SAFB2, JADE1, CEP170, GNA14, ARFGEF2, ZFP3, CHAMP1, CLTRN, NEK11, PKN2, COL10A1, DTNA, SNX16, MYL1, RUMY2, SIPA1L2, RUMY4, SGCD, THEMIS, NYAP1, ZC3HAV1,
FGF20, AQR, SLC16A14, STK17B, FAM111B, WTAP, GLUD1, LZTFL1, ME1, SLC39A8, CHUK, DNAAF3, ZFP90, ZNF607, CCDC90B, CLN5, EMX1, C17orf78, COCH, LRRC31, PCMT1, RMI1, HK2, MYO6, CBLL1,
DENND1B, ZDHHC15, TRIM59, SLC2A12, VCPIP1, SANBR, TSPAN32, MTURN, RB1, PLXDC1, GLUD2, FMN2, OCLN, ATP5PB, UGT1A8, CERS6, UGT1A4, UGT1A5, UGT1A6, UGT1A7, UGT1A1, UGT1A3, UGT1A9, ALKBH8, NTRK2,
PARM1, TMEM70, SLITRK2, PLEKHG7, XKR8, SLC22A3, CRACD, EIF4EBP2, C2CD2, RCHY1, MUC15, DNAJC30, UGT1A10, MRPS16, AKAP10, EPPIN-WFDC6, LDHAL6B, VMA22, ZFP28, MARF1, RAB2A, ANGEL1, ASXL2, PABPC5, DDX55,
RIMKLA, PCGF5, CTSZ, APBB2, TWSG1, FGF5, PBOV1, HTR2A, ZC3H12B, ZDHHC8, HGF, RCCD1, APEX1, ADH1B, SAP130, B4GALT1, ZNF385B, WNT2B, PLOD1, GOLPH3, SOWAHC, MASP1, SEH1L, PDE5A, NME9,
NOC3L, PPFIA2, GSDMB, AP1M1, TDG, VAMP4, RAG1, BBIP1, COA7, SHISA2, KIF20B, PHACTR4, ZNF512, MOB1B, PRH2, CLDN12, CSRNP3, DNPH1, TMEM170B, SCAMP4, EEPD1, SPATA4, COX19, ZNF69, SEPSECS,
CEP68, RPH3AL, VPS37A, ERLIN1, TMEM235, OAS1, DNAJA3, SPACA7, PLEKHH2, CDR2, SHC4, ULBP1, ZNF75A, ASPN, PLG, SNAP23, EVI5, IMPA1, EPPIN, KLHL13, NSD2, ZNF529, CADPS, NRG1, NFAT5,
DAZ4, DAZ1, DAZ2, PYROXD1, DAZ3, DEFB119, ITGA4, MSRB2, NANOGNB, NUDT21, ZFP30, LINC02872, DIPK1C, RUFY2
